Gene set: Hemangiopericytoma
Species: Homo sapiens
Database: Enrichr library Rare Diseases GeneRIF ARCHS4 Predictions
Set type: genes associated with a disease
Resource: https://www.ncbi.nlm.nih.gov/gene/about-generif

Genes (200):
ABL1, ACIN1, ACTN4, ADGRA2, AFF4, AKT1, ANKRD52, AP3D1, APH1A, APLP2, APP, ARFGAP1, ARHGAP35, ARHGEF11, ARHGEF17, ATN1, ATRN, ATXN7L3, BAG6, BCAR1, BCL9L, BLTP2, CAPNS1, CARM1, CD276,
CDC42BPB, CENPB, CEP170B, CERS2, CHPF, CHPF2, CIC, CLPTM1, CLTC, CNOT12, COL16A1, COL18A1, COL4A2, COPG1, CTNNA1, CTNND1, CYFIP1, CYTH3, DAB2IP, DAG1, DAPK3, DVL3, DYNC1H1, ECE1, EFEMP2,
EIF4G1, EPAS1, EPHB4, ERF, ERGIC1, EXOC7, FAM168B, FBXL19, FKBP10, FSCN1, GANAB, GBF1, GIPC1, GNB1, GNB2, GPC1, GPR107, GRINA, GTF3C1, HDLBP, HNRNPUL1, HTT, HUWE1, IGSF3, INF2,
INPPL1, INTS1, IRS1, ISY1-RAB43, ITGB5, KDM5C, KIF13A, KIF1C, KIRREL1, LAMB1, LAMB2, LAMC1, LAMP1, LIMA1, LRP1, LRRC59, LSS, LZTS2, MAP4, MAPKAPK2, MBTPS1, MEGF8, MGAT4B, MINK1, MMP14,
MOGS, MPRIP, MRC2, MTCL2, MXRA8, MYH9, MYO1B, MYO1C, MYOF, NACC1, NCOR2, NDST1, NECTIN2, NFE2L1, NIBAN2, NID1, NOMO1, NOP9, NOTCH2, NUCB1, NUMA1, P4HB, PCNX3, PHRF1, PLCG1,
PLXNA1, PLXNB2, PLXND1, POFUT2, PRKCSH, PRRC2A, PRRC2B, PTK7, PTMS, PTPA, PTPN23, PTPRK, RAB35, RAB5B, RAD23B, RAI1, RARG, RHBDF1, RRBP1, RUSF1, SASH1, SBF1, SCAF1, SCARB2, SCRIB,
SDF4, SEC16A, SEC61A1, SELENON, SEPTIN9, SERPINH1, SH3BP4, SH3PXD2A, SH3PXD2B, SHC1, SKI, SLC12A4, SLC39A7, SLC4A2, SLC9A1, SMG5, SMTN, SNX33, SPTAN1, SPTBN1, SREBF2, STK24, STRN4, SUPT6H, SURF4,
TANC1, TAOK2, TBC1D16, TBC1D9B, TBX2, TIMP2, TM9SF3, TM9SF4, TMEM184B, TMEM63B, TPM4, TRAF7, TRIO, TRIP12, TSPAN9, TTYH3, UBE2Z, UPF1, VAV2, YKT6, ZC3H7B, ZCCHC14, ZDHHC5, ZNF664, ZSWIM8
